Term: dendritic cell
Species: Homo sapiens
Database: TISSUES (Jensen lab), knowledge channel; confidence from 1 to 5
Description: A special type of cell that is a key regulator of the immune system, acting as a professional antigen-presenting cell, APC, capable of activating naive T cells and stimulating the growth and differentiation of B cells. Dendritic cells are found, for example, in the lymph nodes and spleen. As an APC, a dendritic cell can retain antigen for long periods on its surface, present the antigen to a T or B cell and so influence their behavior.
Identifier: BTO:0002042
Parent terms: part of peripheral blood; part of lymph node; part of spleen
Child terms with annotated genes: plasmacytoid dendritic cell (2); myeloid dendritic cell (11)
Aspect: BrendaTissueOBO

Genes annotated directly: confidence 4, UniProtKB-RC (88):
- MS4A6A (membrane spanning 4-domains A6A)
- RAB3GAP2 (RAB3 GTPase activating non-catalytic protein subunit 2)
- PLA2G7 (phospholipase A2 group VII)
- MYNN (myoneurin)
- GOLT1B (golgi transport 1B)
- METTL5 (methyltransferase 5, N6-adenosine)
- LARP7 (La ribonucleoprotein 7, transcriptional regulator)
- SPINK8 (serine peptidase inhibitor Kazal type 8 (putative))
- B2M (beta-2-microglobulin)
- ZDHHC4 (zDHHC palmitoyltransferase 4)
- HMCES (5-hydroxymethylcytosine binding, ES cell specific)
- CMC2 (C-X9-C motif containing 2)
- SDHAF3 (succinate dehydrogenase complex assembly factor 3)
- DERL2 (derlin 2)
- CCL18 (C-C motif chemokine ligand 18)
- ICMT (isoprenylcysteine carboxyl methyltransferase)
- TNFRSF11A (TNF receptor superfamily member 11a)
- LAMTOR3 (late endosomal/lysosomal adaptor, MAPK and MTOR activator 3)
- ESF1 (ESF1 nucleolar pre-rRNA processing protein)
- SMIM8 (small integral membrane protein 8)
- TNFSF13B (TNF superfamily member 13b)
- TMEM60 (transmembrane protein 60)
- S1PR4 (sphingosine-1-phosphate receptor 4)
- MS4A4A (membrane spanning 4-domains A4A)
- PDCL3 (phosducin like 3)
- MBTPS1 (membrane bound transcription factor peptidase, site 1)
- PLAC8 (placenta associated 8)
- MSANTD4 (Myb/SANT DNA binding domain containing 4 with coiled-coils)
- TAOK3 (TAO kinase 3)
- FBXO8 (F-box protein 8)
- COMMD3 (COMM domain containing 3)
- NSL1 (NSL1 component of MIS12 kinetochore complex)
- GPR18 (G protein-coupled receptor 18)
- TIRAP (TIR domain containing adaptor protein)
- MYD88 (MYD88 innate immune signal transduction adaptor)
- GAB3 (GRB2 associated binding protein 3)
- MS4A7 (membrane spanning 4-domains A7)
- CAMK2N2 (calcium/calmodulin dependent protein kinase II inhibitor 2)
- NSD3 (nuclear receptor binding SET domain protein 3)
- SIGLEC7 (sialic acid binding Ig like lectin 7)
- DUSP22 (dual specificity phosphatase 22)
- LILRB2 (leukocyte immunoglobulin like receptor B2)
- TBX6 (T-box transcription factor 6)
- TADA2A (transcriptional adaptor 2A)
- FUNDC2 (FUN14 domain containing 2)
- ICOSLG (inducible T cell costimulator ligand)
- ACAD9 (acyl-CoA dehydrogenase family member 9)
- CLEC7A (C-type lectin domain containing 7A)
- NRBF2 (nuclear receptor binding factor 2)
- GINS2 (GINS complex subunit 2)
- FAM162A (family with sequence similarity 162 member A)
- SLIRP (SRA stem-loop interacting RNA binding protein)
- C1RL (complement C1r subcomponent like)
- PHB2 (prohibitin 2)
- NXT2 (nuclear transport factor 2 like export factor 2)
- PDPK1 (3-phosphoinositide dependent protein kinase 1)
- MRPS15 (mitochondrial ribosomal protein S15)
- CCL22 (C-C motif chemokine ligand 22)
- ENY2 (ENY2 transcription and export complex 2 subunit)
- KGD4 (alpha-ketoglutarate dehydrogenase subunit 4)
- DEDD (death effector domain containing)
- VPS29 (VPS29 retromer complex component)
- OLFML3 (olfactomedin like 3)
- CRLF2 (cytokine receptor like factor 2)
- OSTC (oligosaccharyltransferase complex non-catalytic subunit)
- EIF3M (eukaryotic translation initiation factor 3 subunit M)
- LTF (lactotransferrin)
- ADAM19 (ADAM metallopeptidase domain 19)
- DSTYK (dual serine/threonine and tyrosine protein kinase)
- GSTK1 (glutathione S-transferase kappa 1)
- MTIF3 (mitochondrial translational initiation factor 3)
- STK16 (serine/threonine kinase 16)
- JAML (junction adhesion molecule like)
- AP1S2 (adaptor related protein complex 1 subunit sigma 2)
- AASDHPPT (aminoadipate-semialdehyde dehydrogenase-phosphopantetheinyl transferase)
- TMEM107 (transmembrane protein 107)
- SIGLEC10 (sialic acid binding Ig like lectin 10)
- RSL24D1 (ribosomal L24 domain containing 1)
- SEPTIN10 (septin 10)
- CCNA1 (cyclin A1)
- MREG (melanoregulin)
- UBTD2 (ubiquitin domain containing 2)
- NEK9 (NIMA related kinase 9)
- ERLIN1 (ER lipid raft associated 1)
- RB1CC1 (RB1 inducible coiled-coil 1)
- ITPR1 (inositol 1,4,5-trisphosphate receptor type 1)
- TMUB1 (transmembrane and ubiquitin like domain containing 1)
- LRRC25 (leucine rich repeat containing 25)
